microRNA set: Chromosome 8
Species: Homo sapiens
Database: miEAA, miRBase Chromosomes precursor

microRNAs (90):
hsa-mir-10400 hsa-mir-1204 hsa-mir-1205 hsa-mir-1206 hsa-mir-1207 hsa-mir-1208 hsa-mir-12123 hsa-mir-1234 hsa-mir-124-1 hsa-mir-124-2 hsa-mir-1302-7 hsa-mir-1322 hsa-mir-151a hsa-mir-2052 hsa-mir-2053 hsa-mir-30b hsa-mir-30d hsa-mir-3148 hsa-mir-3149 hsa-mir-3150a hsa-mir-3150b hsa-mir-3151 hsa-mir-320a hsa-mir-3610 hsa-mir-3622a
hsa-mir-3622b hsa-mir-3674 hsa-mir-3686 hsa-mir-378d-2 hsa-mir-383 hsa-mir-3926-1 hsa-mir-3926-2 hsa-mir-4286 hsa-mir-4287 hsa-mir-4288 hsa-mir-4469 hsa-mir-4470 hsa-mir-4471 hsa-mir-4472-1 hsa-mir-4659a hsa-mir-4659b hsa-mir-4660 hsa-mir-4661 hsa-mir-4662a hsa-mir-4662b hsa-mir-4663 hsa-mir-4664 hsa-mir-486-1 hsa-mir-486-2 hsa-mir-5194
hsa-mir-548a-3 hsa-mir-548aa-1 hsa-mir-548ao hsa-mir-548az hsa-mir-548d-1 hsa-mir-548h-4 hsa-mir-548i-3 hsa-mir-548v hsa-mir-5680 hsa-mir-5681a hsa-mir-5681b hsa-mir-5692a-2 hsa-mir-5708 hsa-mir-596 hsa-mir-597 hsa-mir-598 hsa-mir-599 hsa-mir-661 hsa-mir-6841 hsa-mir-6842 hsa-mir-6843 hsa-mir-6844 hsa-mir-6845 hsa-mir-6846 hsa-mir-6847
hsa-mir-6848 hsa-mir-6849 hsa-mir-6850 hsa-mir-6876 hsa-mir-6893 hsa-mir-7112 hsa-mir-7160 hsa-mir-7705 hsa-mir-7848 hsa-mir-8055 hsa-mir-8084 hsa-mir-875 hsa-mir-937 hsa-mir-939 hsa-mir-9903
